Organism: Homo sapiens
Source: miEAA, miRPathDB Reactome mature

microRNAs (11):
hsa-miR-130a-3p, hsa-miR-301a-3p, hsa-miR-301b-3p, hsa-miR-3666, hsa-miR-4295, hsa-miR-454-3p, hsa-miR-488-3p, hsa-miR-615-3p, hsa-miR-653-5p, hsa-miR-6716-5p, hsa-miR-6730-5p

microRNA set: Glycogen synthesis
